GO term: cartilage development
Species: Sus scrofa
Database: Gene Ontology annotations
Description: The process whose specific outcome is the progression of a cartilage element over time, from its formation to the mature structure. Cartilage elements are skeletal elements that consist of connective tissue dominated by extracellular matrix containing collagen type II and large amounts of proteoglycan, particularly chondroitin sulfate.
Identifier: GO:0051216
Synonyms: cartilage biogenesis; cartilage biosynthesis; cartilage element development; cartilage formation; cartilage organ development; chondrogenesis
Parent terms: is a animal organ development; part of skeletal system development; part of connective tissue development
Child terms with annotated genes: cartilage condensation (3); chondrocyte differentiation (26); cartilage development involved in endochondral bone morphogenesis (6); chondroblast differentiation (2); articular cartilage development (1)
Aspect: biological process
Evidence codes: IBA biological aspect of ancestor; IEA electronic annotation; ISS sequence or structural similarity

Genes annotated directly (3):
- SOX9 (SRY-box transcription factor 9): involved in, IEA; ISS
- DDRGK1 (DDRGK domain containing 1): involved in, IBA; IEA
- HYAL1 (hyaluronidase 1): involved in, IEA; ISS

Genes annotated directly: involved in, IEA (18):
GATA3, NFATC2, CREB3L2, SULF2, IL17F, WNT7A, NFIA, HES5, ZBTB16, NPR2, NOG, TRIP11, SNORC, CD44, PKD1, HYAL2, SULF1, FGFR3

Further genes annotated to more specific terms (25):
- ADAMTS12 (ADAM metallopeptidase with thrombospondin type 1 motif 12)
- ADAMTS7 (ADAM metallopeptidase with thrombospondin type 1 motif 7)
- ATF2 (activating transcription factor 2)
- BMP2 (bone morphogenetic protein 2)
- BMPR1B (bone morphogenetic protein receptor type 1B)
- CCN3 (cellular communication network factor 3)
- CER1 (cerberus 1, DAN family BMP antagonist)
- EPYC (epiphycan)
- FGF4 (fibroblast growth factor 4)
- GDF5 (growth differentiation factor 5)
- HMGA2 (high mobility group AT-hook 2)
- MEF2C (myocyte enhancer factor 2C)
- NFIB (nuclear factor I B)
- NPPC (natriuretic peptide C)
- OSR1 (odd-skipped related transcription factor 1)
- OTOR (otoraplin)
- RARG (retinoic acid receptor gamma)
- RB1 (RB transcriptional corepressor 1)
- RUNX3 (RUNX family transcription factor 3)
- SLC26A2 (solute carrier family 26 member 2)
- SNX19 (sorting nexin 19)
- TGFB1 (transforming growth factor beta 1)
- WNT10B (Wnt family member 10B)
- WNT2B (Wnt family member 2B)
- WNT5B (Wnt family member 5B)
